Charcot-Marie-Tooth disease type 2B2
Danio rerio, Alliance of Genome Resources disease annotations

A Charcot-Marie-Tooth disease type 2 that has material basis in homozygous mutation in the MED25 gene.

Identifier: DOID:0110179
Synonyms: ARCMT2B; AR-CMT2B2; Autosomal recessive axonal CMT4C3; Charcot-Marie-Tooth disease, axonal, autosomal recessive, B2; CHARCOT-MARIE-TOOTH DISEASE, AXONAL, AUTOSOMAL RECESSIVE, TYPE 2B2; Charcot-Marie-Tooth Disease, Axonal, Autosomal Recessive, Type B2
Parent terms: is a Charcot-Marie-Tooth disease type 2; is a autosomal recessive disease
Evidence codes: IEA electronic annotation

Associated genes (1):
- pnkp (polynucleotide kinase 3'-phosphatase): implicated via orthology, IEA based on PNKP (Hsa)
